NONHSAG037472
Homo sapiens, miEAA, NPInter mature

microRNAs (3):
hsa-miR-330-3p hsa-miR-6835-3p hsa-miR-212-5p
